# regulation of leaf development

Organism: Arabidopsis thaliana
Source: Gene Ontology annotations
Aspect: biological process
Evidence codes: IBA biological aspect of ancestor; IEA electronic annotation; IMP mutant phenotype

Any process that modulates the frequency, rate or extent of leaf development.

Genes annotated directly (20):
- AT3G46110 (UPSTREAM OF FLC-like protein (DUF966)): involved in, IMP PMID:31207460
- FEY (NAD(P)-binding Rossmann-fold superfamily protein): involved in, IMP PMID:7849756
- EDM2 (ENHANCED DOWNY MILDEW 2): involved in, IMP PMID:20840782; IMP PMID:23609044; IBA
- CHC1 (SWIB/MDM2 domain superfamily protein): acts upstream of or within, IMP PMID:26106148
- AT5G52660 (Homeodomain-like superfamily protein): involved in, IMP PMID:38481435
- ABCB20 (P-glycoprotein 20): acts upstream of or within, IMP PMID:35528937 | involved in, IEA
- LCL1 (LHY/CCA1-like 1): involved in, IMP PMID:38481435
- ELO1 (Paxneb protein-like protein): involved in, IMP PMID:17565971; IMP PMID:19500300
- ELP6 (elongator protein 6): involved in, IMP PMID:19500300
- LUH (LEUNIG-like protein): involved in, IMP PMID:19837869; IBA
- ABO1 (IKI3 family protein): involved in, IMP PMID:19500300
- ABCB6 (P-glycoprotein 6): acts upstream of or within, IMP PMID:35528937 | involved in, IEA
- RVE8 (Homeodomain-like superfamily protein): involved in, IMP PMID:38481435
- LUG (transcriptional corepressor LEUNIG): involved in, IMP PMID:15208345; IMP PMID:19837869
- ELP2 (elongator protein 2): involved in, IMP PMID:19500300
- YAB3 (Plant-specific transcription factor YABBY family protein): involved in, IMP PMID:19837869; IBA
- YAB5 (plant-specific transcription factor YABBY family protein): involved in, IMP PMID:19837869
- DEK1 (calpain-type cysteine protease family): involved in, IMP PMID:18952779
- AFO (Plant-specific transcription factor YABBY family protein): involved in, IMP PMID:19837869; IBA
- NSN1 (GTP-binding family protein): involved in, IMP PMID:22058024

Shown not to apply (1):
- GAI (GRAS family transcription factor family protein)

Further genes annotated to more specific terms (7):
- AN (NAD(P)-binding Rossmann-fold superfamily protein)
- AT1G62310 (transcription factor jumonji (jmjC) domain-containing protein)
- GAI (GRAS family transcription factor family protein)
- MYB0 (myb domain protein 0)
- NTL8 (NTM1-like 8)
- RGA1 (GRAS family transcription factor family protein)
- TCL1 (Homeodomain-like superfamily protein)

Identifier: GO:2000024
Parent terms: is a regulation of developmental process
Regulates: regulates leaf development
Child terms with annotated genes: negative regulation of leaf development (2); regulation of trichome morphogenesis (5)
